Organism: Homo sapiens
Source: MSigDB 2026.2.Hs, GO biological process

Members (64):
TNKS, PTEN, IP6K2, GADD45A, IRGM, ARAF, AKT1, STK39, TTBK2, CNOT9, PDK3, STK4, PRKDC, OSM, HIPK2, ROCK1, GSK3B, LIF, SMG1, NLRP2B, PCK1, AURKA, DMTN, IKBKB, IL11,
RPS6KB1, SRPK2, TRIM6, MAD2L2, BRSK1, IFNG, PAQR3, PDCD10, CREBL2, CSNK2A1, UHMK1, HIPK3, CNKSR3, NEK6, CDK5R1, PRKCD, ULK1, ERCC6, LMTK2, ATM, TENM1, EGFR, RASSF2, BRAF, MAP2K2,
SPRY2, RAF1, TNNI3K, NSD1, MAPK8, IL6, MORC3, TGFBR1, PIKFYVE, TBK1, CDK2, STOX1, PRKX, MAP4K1

Set: GOBP_PEPTIDYL_SERINE_PHOSPHORYLATION
peptidyl-serine phosphorylation
Exact source: GO:0018105
